# proteasome assembly (GO:0043248)

Organism: Mus musculus
Source: miEAA, GO Annotations indirect mature

microRNAs (2):
mmu-miR-1298-5p mmu-miR-664-3p
